enzyme activator activity
Aspergillus nidulans FGSC A4, Gene Ontology annotations

A molecular function regulator that increases a catalytic activity.

Identifier: GO:0008047
Parent terms: is a enzyme regulator activity; is a molecular function activator activity
Child terms with annotated genes: GTPase activator activity (45); acetyltransferase activator activity (3); peptidase activator activity (5); urease activator activity (3); kinase activator activity (16); phosphatase activator activity (6); DNA polymerase processivity factor activity (1); ubiquitin-protein transferase activator activity (4); recombinase activator activity (1); tRNA methyltransferase activator activity (1); nuclease activator activity (1)
Aspect: molecular function
Evidence codes: IBA biological aspect of ancestor; IEA electronic annotation

Genes annotated directly (1):
- ANIA_05617 (ssDNA-dependent ATPase MGS1): enables, IBA; IEA

Genes annotated directly: enables, IEA (5):
ANIA_01474 ANIA_06191 ANIA_07746 nap1 pxr1

Genes annotated directly: enables, IBA (5):
ANIA_09448, ANIA_07742, ANIA_10470, ANIA_10474, ANIA_00475

Further genes annotated to more specific terms (86):
iml1, AN11010, ANIA_09413, ANIA_01025, ANIA_03752, rgsA, ANIA_07444, ANIA_04453, pre1, ANIA_02222, ANIA_04998, ANIA_04981, rrd2, sskA, ANIA_10140, ANIA_10076, flbA, ANIA_01629, ANIA_03746, ANIA_06067, ANIA_06288, ANIA_10355, ANIA_03446, ANIA_01370, ANIA_00108,
ANIA_01980, ANIA_09424, ANIA_03678, hymA, ANIA_05607, ANIA_01982, ANIA_02144, ANIA_04314, pup3, creC, ANIA_05920, ANIA_03735, ANIA_10734, ANIA_04036, asf1, ANIA_05407, ANIA_01335, ANIA_06618, pex12, ANIA_06590, ANIA_05787, ANIA_06033, ANIA_10088, ANIA_03094, ANIA_03937,
ANIA_03628, sec23, ANIA_04274, ANIA_00655, ANIA_10721, ANIA_07650, ANIA_04537, ANIA_09463, ANIA_10640, ANIA_06573, ANIA_04598, ANIA_04890, rrd1, rpp1, ANIA_07750, ANIA_04862, ANIA_00573, ANIA_00814, ANIA_01931, ANIA_02965, ANIA_07576, rhbA, ANIA_05341, ANIA_10743, ANIA_00232,
ANIA_09467, ANIA_00439, ANIA_00281, snf4, ANIA_01280, ANIA_05677, ANIA_01104, ANIA_05814, rgd1, ANIA_01779, atg17
